Organism: Bos taurus
Source: Gene Ontology annotations
Aspect: biological process
Evidence codes: IEA electronic annotation

Genes annotated directly (1):
- SCN4A (sodium voltage-gated channel alpha subunit 4): involved in, IEA

GO term: regulation of skeletal muscle contraction by action potential
Any action potential process that regulates skeletal muscle contraction.
Identifier: GO:0100001
Parent terms: is a action potential; is a regulation of skeletal muscle contraction
